Organism: Homo sapiens
Source: Harmonizome dataset GO Biological Process Annotations 2025
Set type: biological process
Association: gene-biological process associations from curated gene annotations
Measurement: association by literature curation

Genes (9):
CHRM1, IL1B, IL6, LOC102724023, NOTCH1, PRKCH, PRKCI, SOX11, TNF

Set: regulation of glial cell proliferation
Any process that modulates the frequency, rate or extent of glial cell proliferation. (Gene Ontology, GO_0060251)
Link: http://amigo.geneontology.org/amigo/term/GO:0060251
